Set: ptpn22
Species: Homo sapiens
Database: Harmonizome dataset GeneRIF Biological Term Annotations
Description: protein tyrosine phosphatase, non-receptor type 22 (lymphoid). This gene encodes of member of the non-receptor class 4 subfamily of the protein-tyrosine phosphatase family. The encoded protein is a lymphoid-specific intracellular phosphatase that associates with the molecular adapter protein CBL and may be involved in regulating CBL function in the T-cell receptor signaling pathway. Mutations in this gene may be associated with a range of autoimmune disorders including Type 1 Diabetes, rheumatoid arthritis, systemic lupus erythematosus and Graves' disease. Alternatively spliced transcript variants encoding distinct isoforms have been described. [provided by RefSeq, Mar 2009] (NCBI Entrez Gene Database, 26191)
Set type: biological term
Association: gene-biological term associations from literature-supported statements describing functions of genes
Measurement: association by literature curation

Genes (30):
- ACP1 (acid phosphatase 1)
- ADAM33 (ADAM metallopeptidase domain 33)
- AKT1 (AKT serine/threonine kinase 1)
- C1QA (complement C1q A chain)
- C5 (complement C5)
- CD28 (CD28 molecule)
- CD40 (CD40 molecule)
- CDKAL1 (CDKAL1 threonylcarbamoyladenosine tRNA methylthiotransferase)
- CTLA4 (cytotoxic T-lymphocyte associated protein 4)
- EGFR (epidermal growth factor receptor)
- FCGR2A (Fc gamma receptor IIa)
- FCRL3 (Fc receptor like 3)
- FOXP3 (forkhead box P3)
- HLA-DQB1 (major histocompatibility complex, class II, DQ beta 1)
- HLA-DRB1 (major histocompatibility complex, class II, DR beta 1)
- IL10 (interleukin 10)
- IL2 (interleukin 2)
- IL21 (interleukin 21)
- INS (insulin)
- ITK (IL2 inducible T cell kinase)
- NOD2 (nucleotide binding oligomerization domain containing 2)
- NOS3 (nitric oxide synthase 3)
- PTPN11 (protein tyrosine phosphatase non-receptor type 11)
- PTPN2 (protein tyrosine phosphatase non-receptor type 2)
- PTPN22 (protein tyrosine phosphatase non-receptor type 22)
- STAT4 (signal transducer and activator of transcription 4)
- TP53 (tumor protein p53)
- TRAF1 (TNF receptor associated factor 1)
- UBASH3A (ubiquitin associated and SH3 domain containing A)
- ZAP70 (zeta chain of T cell receptor associated protein kinase 70)
